PMC10451954__F1
Homo sapiens, Harmonizome dataset PFOCR Pathway Figure Associations 2024

Primary Coenzyme Q10 Deficiency: An Update (Pathway Figure Optical Character Recognition, )

Study: PMC10451954
Link: https://pfocr.wikipathways.org/figures/PMC10451954__F1.html
Set type: pathway
Association: protein-pathway associations extracted from figures in published literature
Measurement: association by literature curation

Genes (13):
COQ10A COQ10B COQ2 COQ3 COQ4 COQ5 COQ6 COQ7 COQ8A COQ8B COQ9 PDSS1 PDSS2
